Transcription factor: Erg (ETS transcription factor) (part 3 of 7)
Species: Mus musculus
Database: UniBind robust binding sites
Method: ChIP-seq peaks with a well-placed motif match, within 1000 bases of a transcription start site; from most of the collection's experiments

Genes with a site, most supported first, continued:
Gm45822, Slc10a7, Ndufb7, Prkaca, Dcaf15, Gm26887, G430095P16Rik, ENSMUSG00000118643, Junb, Gm45640, Aktip, Cpne2, Csnk2a2, Gins3, Cmtm3, Atp6v0d1, Nutf2, ENSMUSG00000110586, Smpd3, Wwp2, Pkd1l3, Ddx19a, Mlkl, Znrf1, Zfp1,
Cmc2, Cenpn, Gan, Plcg2, Gse1, 1700016A09Rik, Gins2, ENSMUSG00000097773, Cox4i1, Emc8, Gm27021, Cdt1, Trappc2l, Galns, Rpl13, ENSMUSG00000064450, Egln1, Disc1, Itgb1, Zfp1006, Tmem123, Mre11a, Ankrd49, Panx1, Bkgd,
Cep295, Zfp846, Pin1, Mrpl4, Raver1, ENSMUSG00000086016, ENSMUSG00000111497, Pde4a, Ecsit, Acp5, Snx19, ENSMUSG00000111109, Tirap, Hyls1, Pate2, Zfp202, Gramd1b, Gm16096, Hspa8, Tbcel, Cenatac, Ddx6, Fdx1, Zc3h12c, Pstpip1,
Gm47175, Snx33, Commd4, Ppcdc, Csk, Arih1, Pkm, 9230112J17Rik, Kif23, Snapc5, Gm48855, Ints14, Parp16, Ciao2a, Lactb, Tpm1, Tcf12, Atosa, Mapk6, 4933433G15Rik, Tmod3, Eef1a1, Slc17a5, Ttk, Atp1b3,
Rasa2, ENSMUSG00000102097, Pxylp1, Stag1, Trf, Tex264, Dcaf1, Hyal2, Rbm6, Traip, Apeh, Rhoa, Tcta, Gpx1, Gm37401, Ndufaf3, ENSMUSG00000092915, ENSMUSG00000103103, Mir191, Ip6k2, Celsr3, Uqcrc1, Dhx30, Setd2, Tgfbr2,
Gm33460, Dlec1, Oxsr1, Csrnp1, Rpl14, Ano10, Tmem158, Sacm1l, Usp9x, Uba1, Wdr44, Slc25a5, Zbtb33, Stag2, Slc25a14, Hprt1, ENSMUSG00000087365, Zfp275, Naa10, Slc10a3, Tab3, Gk, Zfx, Msn, Mir223hg,
Yipf6, Pja1, Ercc6l, Jpx, ENSMUSG00000099189, Chmp1b2, Tent5d, Diaph2, Gnl3l, Sat1, Eif1ax, Rbbp7, Zrsr2, Piga, Gemin8, Sox17, Gm37587, Lypla1, Gm37988, Mybl1, Tcf24, ENSMUSG00000104025, Gm28095, Ogfrl1, Smap1,
Mir5103, ENSMUSG00000102336, ENSMUSG00000101223, Neurl3, Cnnm4, Tmem131, Mgat4a, Rnf149, Il1r1, Il1rl2, ENSMUSG00000041878, Nab1, Inpp1, Gm37863, Maip1, Tyw5, Gm37760, Stradb, Trak2, Abi2, Nrp2, Ino80d, Ino80dos, Acadl, Gm29358,
Ctdsp1, Ttll4, Ankzf1, Atg9a, Wdfy1, Dis3l2, Dusp28, Rnpepl1, 5033417F24Rik, Hdlbp, Relch, Pign, Zcchc2, Kdsr, Mcm6, Gm28857, Rnpep, Ipo9, Phlda3, Zfp281, Platr23, ENSMUSG00000097113, Gm28556, Glrx2, Tsen15,
Gm28286, Stx6, Acbd6, Tor3a, Rabgap1l, Prdx6, Mettl13, Tada1, Uap1, Gm37748, Dusp12, Gm26620, B4galt3, Cd48, ENSMUSG00000103083, Dcaf8, Igsf8, Desi2, Hnrnpu, Itpkb, ENSMUSG00000055676, Cnih3, ENSMUSG00000089429, Tlr5, Disp1,
Iars2, Gm37785, Rps6kc1, Flvcr1, D730003I15Rik, Nenf, Utp25, Traf3ip3, Cr1l, Esr1, Fbxo5, Lats1, Tab2, Gm48614, Stxbp5, ENSMUSG00000112146, Epm2a, Utrn, Stx11, Phactr2, Gm20655, Txlnb, Reps1, Pex7, Sgk1,
ENSMUSG00000097705, Rnf146, Gm30698, Ncoa7, Mfsd4b3-ps, Mical1, Sec63, Mtres1, Crybg1, Prdm1, Cep85l, Gm47641, Tbc1d32, Gm31763, Nrbf2, Rhobtb1, Bcr, Gstt2, Itgb2, Ube2g2, Trpm2, Gm47976, ENSMUSG00000112433, Arid3a, Atp5f1d,
Gm49322, Mob3a, Oaz1, Map2k2, Mir5615-2, Mir5615-1, Mrpl54, Pip5k1c, Fzr1, Gna15, Gm38560, Fbxo7, ENSMUSG00000097692, Washc3, Gnptab, Elk3, Gm17745, Gm16155, Gm47708, Gm34574, ENSMUSG00000112544, E2f7, Osbpl8, Rap1b, Irak3,
ENSMUSG00000111926, Slc16a7, B4galnt1, Nab2, Baz2a, Cs, Coq10a, Castor1, Lif, Pold2, Fbxo48, Eldr, Meis1, Sertad2, Wdpcp, Mdh1, Xpo1, Rel, Ccdc88a, Lcp2, Rnf145, Mrnip, Sar1b, Septin8, Hint1,
Zfp39, ENSMUSG00000086063, Nlrp3, Srebf1, Tom1l2, Drc3, Alkbh5, Aldh3a2, Grap, Sack1g, Ubb, ENSMUSG00000087120, Usp43, Trp53, Tnfsfm13, Tnfsf12, Polr2a, Kctd11, Mybbp1a, Cluh, Pafah1b1, Slc43a2, Pitpna, Nxn, Abr,
Gm10392, Taok1, Myo18a, Ccnq, Lyrm9, Evi2b, Rhot1, Rad51d, Slfn2, Ccl6, Ggnbp2, Ints2, Tom1l1, Nme2, Luc7l3, Chad, Mrpl27, Eme1, Samd14, Phb1, Abi3, Cdk5rap3, D030028A08Rik, Pnpo, Stard3,
1700003D09Rik, Gm22059, Msl1, Cdc6, Smarce1, Rab5c, Coa3, Cntd1, Becn1, Grn, Itga2b, Fmnl1, Arhgap27os3, Map3k3, Icam2, Milr1, Helz, ENSMUSG00000059706, Cep112, ENSMUSG00000086733, Cd300lf, Nherf1, Caskin2, Myo15b, Erln,
Engase, Baiap2, Gm11767, ENSMUSG00000086929, Mafg, Csnk1d, Foxk2, Wdcp, Atad2b, Ttc32, Nbas, Rock2, Slc66a3, Dld, Dus4l, Cog5, Strn3, Hectd1, ENSMUSG00000064663, 1700031P21Rik, Gm22973, Klhdc1, ENSMUSG00000099250, ENSMUSG00000105145, ENSMUSG00000105398,
5830428M24Rik, Sos2, Atl1, Map4k5, Timm9, 2700049A03Rik, Jkamp, L3hypdh, Dhrs7, Cdc50b, Prkch, Rhoj, Mthfd1, Gm47525, Plekhg3, Mir5135, Fut8, ENSMUSG00000112150, Plek2, Gm47766, Actn1, Gm30025, Susd6, Gm47941, Nek9,
Ift43, Slirp, ENSMUSG00000079036, Nrde2, Ccdc88c, Gm20702, Dicer1, Vrk1, Ccnk, Setd3, Traf3, ENSMUSG00000097081, Tmem179, Akt1, Cdca4, Ighv8-7, ENSMUSG00000106325, Sp4, Akr1c13, Larp4b, Lgals8, Elmo1, Aoah, H2bc8, H2ac8,
ENSMUSG00000104771, H1f2, Slc17a4, Cmah, ENSMUSG00000084788, Acot13, Tdp2, Dusp22, Gmds, ENSMUSG00000113965, Serpinb9, Nqo2, Nrn1, ENSMUSG00000100760, Gm47732, ENSMUSG00000114665, Gm47061, Hivep1, Mcur1, Gm34084, Jarid2, Nup153, Rnf144b, Zfp169, ENSMUSG00000053181,
Ninj1, Fgd3, Spin1, Syk, 4833439L19Rik, Nsd1, Dok3, B230219D22Rik, Txndc15, Fancc, Ptch1, Slc35d2, Cdc14b, 1810034E14Rik, Ptdss1, Mterf3, Zfp708, Zfp759, Zfp874b, Zfp58, Zfp729b, Zfp729a, ENSMUSG00000114923, Tert, Gm47469,
Mctp1, 9330111N05Rik, Gm4211, Cox7c, ENSMUSG00000089940, Rps23, Hmgcr, ENSMUSG00000114282, Adamts6, 3830408C21Rik, ENSMUSG00000114307, Gm38397, Slc38a9, Mocs2, Oxsm, Gm47794, Top2b, Gm48163, Anxa7, Ap3m1, Adk, Lrmda, Gm32307, Mir3075, Tkt,
Prkcd, Sfmbt1, Dnah1, Gm49217, Capn7, Hacl1, Btd, Gm49387, Tmem273, Wdfy4, ENSMUSG00000115523, Glud1, Shld2, Wapl, ENSMUSG00000115007, Wdhd1, Socs4, Gm49150, Tep1, Gm26782, Klhl33, Gm49256, Hnrnpc, Ap1g2, Pck2,
Gmpr2, Nedd8, Rabggta, Ripk3, Cbln3, Khnyn, Cryl1, Zdhhc20, Arl11, Ebpl, Xkr6, Chmp7, Rhobtb2, Gm49293, Esd, Lcp1, ENSMUSG00000089733, Gm48931, Dgkh, Fbxo4, Rimoc1, Gm2093, Dab2, Dnajc21, Rai14,
4930556M19Rik, Amacr, Otulin, Rims2, Utp23, Mtbp, ENSMUSG00000097493, St3gal1, Peg13, ENSMUSG00000101132, Gm37042, Zc3h3, Iqank1, Slc39a4, Kifc2, Zftraf1, Lrrc24, Gm26329, Tst, Mpst, C1qtnf6, Gm49510, Triobp, Polr2f, 1700088E04Rik,
Ddx17, Gm16575, Atf4, Gm23220, Tnrc6b, Gm49512, Rbx1, Gm49476, Srebf2, Nfam1, Phf21b, Siral2, Lncppara, Ppara, Cdpf1, ENSMUSG00000086424, Trabd, 1810021B22Rik, Hdac10, Rabl2, Yaf2, Pus7l, Irak4, Arid2, Slc38a1,
Hdac7, Spmip11, Smarcd1, Gm16537, Atf1, Gm49499, Soat2, Pfdn5, Nckap1l, Tfap4, Hmox2, Smim22, Alg1, Pmm2, Tmem186, Ercc4, A930007A09Rik, Nde1, Gm18334, Yars2, Crkl, Parl, Pigx, Cep19, Lrch3,
Itgb5, Parp9, Dtx3l, Lrrc58, Poglut1, B4galt4, 4932412D23Rik, Plcxd2, Cpox, Crybg3, Sod1, Ifnar2, Mrps6, Slc5a3, Gm49711, Runx1, Tmem242, Tagap, T2, Gm5165, Riok2, Gm53028, Ppp2r1a, Gm49761, Gm50433,
Zfp52, 9330136K24Rik, Zfp948, Zfp760, Zfp943, Zfp942, Zfp944, Zfp758, Zfp213, Hcfc1r1, Thoc6, Meiob, Spsb3, Nubp2, Ciao3, Capn15, 1700022N22Rik, Mrpl28, ENSMUSG00000117575, Ccdc167, ENSMUSG00000117434, Zfand3, ENSMUSG00000013562, Rasal3, Zfp871,
ENSMUSG00000091968, Cyp4f41-ps, Zfp472, Gnl1, Prr3, ENSMUSG00000092368, H2-T22, Gm6034, Cd2ap, Supt3, Cdc5l, B230354K17Rik, Nfkbie, F630040K05Rik, Rsph9, Gtpbp2, Dazl, Sgo1, Zfp959, Zfp119b, Sema6b, Ticam1, Uhrf1, Kdm4b, Ptprs,
Dus3l, Gtf2f1, ENSMUSG00000109739, Dennd1c, Fer, A930002H24Rik, Slc30a6, Fez2, Heatr5b, Gpatch11, Sos1, Zfp36l2, Thada, Ppm1b, 1110020A21Rik, Msh2, Gm50065, Mkx, ENSMUSG00000117356, Gm50035, Rnf125, Sap130, Matr3, Ube2d2a, Pura,
Cd14, Tmco6, Rbm27, Gm4013, Dcp2, Fem1c, ENSMUSG00000086600, Cep120, Csnk1g3, Gm33732, Synpo, Arhgef37, Pcyox1l, ENSMUSG00000114210, Sec11c, Tcf4, Rpl17, Snord58b, Ptgr3, Cndp2, Fbxo15, Timm21, Socs6, Chka, Slc29a2,
Rin1, Slc25a45, Pola2, Ppp2r5b, Cdc42bpg, Map4k2, Rps6ka4, Gpr137, Bad, Nudt22, Trpt1, ENSMUSG00000118280, Stx5a, Bscl2, Uqcc3, Asrgl1, ENSMUSG00000024658, Slc15a3, ENSMUSG00000118027, Tmem109, Tle4, 2410080I02Rik, Lipa, Pcgf5, Gm47735,
Fgfbp3, Kif11, Slc35g1, Pdlim1, Sorbs1, Hps1, Gm16244, BC037704, Entpd7, Scd2, Sfxn3, Armh3, 4930505N22Rik, Calhm2, Sh3pxd2a, Slk, Gsto2, Add3, Gm50394, Gpam, ENSMUSG00000118099, Acsl5, Casp7, Ccdc186, Ablim1,
ENSMUSG00000110210, Nanos1, Itih5, Gm37851, 8030442B05Rik, 4930426L09Rik, Pip4k2a, Msrb2, Abi1, Tubb4b, Notch1, Med22, Rpl7a, Gm23969, Spaca9, Cfap77, Ntng2, 6530402F18Rik, Med27, ENSMUSG00000048316, Pkn3, Dolpp1, Abl1, ENSMUSG00000050592, Eeig1,
Pbx3, Dab2ip, Mrrf, Rbm18, ENSMUSG00000087187, Ptgs1, Gm25081, Ifih1, Dhrs9, Ssb, Gorasp2, Gm26558, Itga6, Sestd1, Itga4, Dusp19, Zdhhc5, Clp1, Spi1, Arfgap2, Cstpp1, ENSMUSG00000087018, Cd82, Cd44, Lmo2,
Nop10, Zfp770, Spred1, Rpap1, Trp53bp1, Serf2, Golm2, Gm14019, Fam227b, Trpm7, Zc3h6, Gm10762, Slc20a1, Stk35, ENSMUSG00000082044, Rbbp9, Smim26, Cd93, Slc52a3, Tbc1d20, Asxl1, 2500004C02Rik, Efcab8, Acss2, Spag4,
Tgif2, 5730471H19Rik, Gm37790, Ralgapb, Snx21, Pcif1, Eya2, ENSMUSG00000085274, ENSMUSG00000085129, Prex1, Kcnb1, 1110018N20Rik, ENSMUSG00000087684, Nfatc2, Zbp1, Npepl1, Psma7, Ss18l1, Gid8, Helz2, Zfp512b, Polr3k, Mrps28, Tpd52, Lrrcc1,
Armc1, ENSMUSG00000048106, Hps3, Hltf, Gyg1, Mir3092, Mynn, Prkci, Afg2a, Nudt6, 4930594O21Rik, ENSMUSG00000106441, Naa15, B430305J03Rik, Gmps, Schip1, Ift80, Smc4, 6430573P05Rik, Map9, Lrba, ENSMUSG00000093390, Efna4, ENSMUSG00000097004, Adam15,
Adar, Chtop, S100a2, Snx27, Prune1, Cers2, ENSMUSG00000093424, Rprd2, Gm38227, Fcgr1, Pex11b, Gm42957, Mov10, Gm43331, Strip1, ENSMUSG00000078604, Ahcyl1, ENSMUSG00000089664, Stxbp3, ENSMUSG00000105509, Dph5, A930005H10Rik, Slc72a1, Usp53, Elovl6,
Gm35986, Casp6, Lef1, Lef1os1, Ppa2, Gm43254, Gm42567, Cisd2, Bank1, Odf2l, Spata1, Gng5, Sdcbp, Ndufaf6, Zfp292, C9orf72, ENSMUSG00000084828, Tzmp1, Topors, 4930509K18Rik, Ube2r2, Dcaf12, Atp8b5, Tdrd7, Xpa,
Anp32b, Nans, Col15a1, Slc31a2, Akna, Whrn, Atp6v1g1, Trim32, Dennd4c, Cdkn2a, Usp1, Atg4c, Pde4b, Slc35d1, Gpbp1l1, C530005A16Rik, Prdx1, Hpdl, ENSMUSG00000086417, Hectd3, Eif2b3, ENSMUSG00000094405, Gm12898, Foxj3, Nfyc,
Trit1, Macf1, Mrps15, Smim12, Ccdc28b, Epb41, ENSMUSG00000070717, Ptafr, Sh3bgrl3, Pdik1l, Pafah2, Maco1, Nipal3, Fuca1, ENSMUSG00000066178, Luzp1, Kdm1a, Tmco4, Capzb, Arhgef10l, Sdhb, Szrd1, Cplane2, Dhrs3, Vps13d,
Miip, Fv1, Mthfr, Clcn6, Tardbp, Pik3cd, Klhl21, Gm9768, Tmem240, 1500002C15Rik, Acap3, Pusl1, Gm16008, 9430015G10Rik, Fzd1, Dbf4, Slc25a40, A630072M18Rik, Fam185a, Ccdc146, Napepld, ENSMUSG00000106269, Rint1, Cdk5, Slc4a2,
ENSMUSG00000104190, Abhd1, Nrbp1, Gm9970, Mrpl33, Yes1, ENSMUSG00000107277, Depdc5, Ywhah, Letm1, Sh3bp2, Slc75a1, Htt, 4930478P22Rik, Acox3, Tbc1d14, Man2b2, Gm43020, Gm42555, Lap3, Tbc1d19, 4932441J04Rik, Tbc1d1, Rfc1, Rhoh,
Commd8, Nfxl1, Tec, Fryl, Scfd2, Srp72, Cenpc1, Rufy3, Gm19619, Septin11, Gm43173, 2010109A12Rik, Ccni, Cnot6l, Anxa3, Gm33370, Hnrnpdl, Gpat3, ENSMUSG00000087611, Hsd17b11, Gm43545, Gbp8, Gbp4, Cdc7, Pcgf3,
Chfr, Ulk1, Chek2, Hscb, Pitpnb, ENSMUSG00000099219, Gm27680, Cryba4, Gm43246, 2900026A02Rik, Svop, Myo1h, Gm13842, Suds3, ENSMUSG00000086047, Ddx54, Rita1, Oas1c, Oas1b, Sh2b3, Pheta1, ENSMUSG00000104719, Orai1, ENSMUSG00000106555, AI480526,
Setd1b, Gm15747, Gm43661, Pitpnm2, Mphosph9, Mtrfr, Nipsnap2, Gusb, Asl, Crcp, ENSMUSG00000106913, Dtx2, Prkrip1, Ap1s1, Spacdr, Get4, Eif3b, Daglb, Aimp2, ENSMUSG00000079109, Ccz1, ENSMUSG00000093856, Smurf1, Slc46a3, Gm15409,
Hmgb1, Alox5ap, Hsph1, Vps50, Gng11, Pon2, Sem1, St7, ENSMUSG00000098567, ENSMUSG00000098767, ENSMUSG00000098874, Fam3c, Impdh1, Ahcyl2, Ube2h, 1700095J07Rik, Exoc4, Bpgm, Agbl3, Zc3hav1l, Gm49041, Trbv1, Gm38276, Fam131b, Cul1,
ENSMUSG00000052241, Zfp282, Zfp777, ENSMUSG00000092928, Lrrc61, Gimap6, Gimap1, Gm28053, Fam221a, Skap2, Gm44077, Mir196b, Hoxa10, 9130019P16Rik, Plekha8, Znrf2, Ppm1k, Herc6, Tigd2, Capg, Tet3, Sfxn5, Tgfa, Gfpt1, Arhgap25,
Tpra1, Slc6a6, Kbtbd8, ENSMUSG00000085413, Gm20705, Edem1, Rad18, Creld1, Hrh1, Vgll4, Mkrn2, ENSMUSG00000092625, Wnk1, C3ar1, Tnfrsf1a, Tigar, ENSMUSG00000056771, Magohb, Gm44958, Smim10l1, Etv6, Borcs5, Crebl2, Apold1, Atf7ip,
Gm44140, Gm31108, Itpr2, Tm7sf3, Tarm1, Cnot3, ENSMUSG00000085039, Gm44878, Ppp6r1, Isoc2a, Nat14, Zfp954, Gm44697, Zfp329, Mzf1, Meis3, C5ar2, Slc1a5, Prkd2, Hif3a, Eml2, Mir330, Zfp296, Gm16174, Zfp109,
Zfp61, Plaur, Gm4598, Zfp526, Pafah1b3, Megf8, Shkbp1, Gm20479, Supt5, Nccrp1, Pak4, Catsperg1, Kcnk6, Tbcb, Polr2i, Hcst, Lsr, Fam187b, Hpn, ENSMUSG00000104113, Gpi1, Gpatch1, Etfb, Etfbl, Gm44818,
Med25, Cd37, Trpm4, ENSMUSG00000076036, Bax, Bcat2, ENSMUSG00000003271, Tmem143, Syngr4, Odad1, Gm45442, Uevld, Tubgcp5, Atp10a, Mtmr10, Gm45212, Tjp1, ENSMUSG00000087896, Aen, ENSMUSG00000108460, Gm21057, Rccd1, Hddc3, Gm44851, Crtc3,
Cpeb1, Tm6sf1, Gm45014, ENSMUSG00000085080, Ctsc, Gm44860, Acer3, Slco2b1, Rnf169, Fam168a, Numa1, Pgap2, Rhog, Trim21, ENSMUSG00000052749, Trim30a, Akip1, Dennd5a, Gm23100, Wee1, B430319F04Rik, Gm45155, Knop1, Iqck, Polr3e,
Slc68a2, Cdr2, Sbk1, Coro1a, Taok2, Tmem219, Zfp747l1, Prr14, Fbrs, Orai3, Prss36, Ate1, Lhpp, Fam53b, Eef1akmt2, 5830432E09Rik, Spef1l, Echs1, Ifitm2, Gm45717, Phrf1, Cracr2b, Slc67a1, Phlda2, Nap1l4,
Tnfrsf26, E230032D23Rik, Osbpl5, Nadsyn1, Gm16180, Arglu1, Rab20, ENSMUSG00000096957, Cars2, 6820431F20Rik, Nek3, Vps36, Thsd1, Plat, Nsd3, Plpp5, Ash2l, 2310008N11Rik, Gm45371, Mtus1, Slc25a4, Casp3, Primpol, Gm45479, Vegfc,
Fbxo8, Cep44, Galnt7, Clcn3, ENSMUSG00000045746, Msmo1, Zfp869, Upf1, Ccdc124, Dda1, ENSMUSG00000097000, Rbmxl1, Tbc1d9, ENSMUSG00000074228, Tecr, Gipc1, Pkn1, Adgre5, Gm45778, Misp3, Mir1199, Rfx1, C330011M18Rik, Brme1, Cc2d1a,
Zswim4, Nacc1, Rnaseh2a, Best2, Tnpo2, Wdr83, Wdr83os, Mylk3, 4921524J17Rik, 1700051O22Rik, Adcy7, Mt3, Mt1, Adgrg1, Kifc3, Cnot1, Slc38a7, Terb1, ENSMUSG00000064494, Slc12a4, Slc7a6, Atxn1l, Zfp612, Cog4, Sf3b3,
Wwox, Dynlrb2, Cmip, Mir7687, ENSMUSG00000097812, Gm37497, Banp, Gm27011, Gm45894, Ccsap, Galnt2, Exoc8, Gm16237, ENSMUSG00000110498, Alkbh8, Cwf19l2, Birc2, Birc3, Ccdc82, S1pr2, Icam1, Dnm2, AB124611, Swsap1, Zfp809,
Arhgef12, Nlrx1, Bcl9l, Gm47205, Atp5mg, ENSMUSG00000111082, Lingo1, Imp3, Sin3a, Man2c1, Man2c1os, Fam219b, ENSMUSG00000097445, Map2k5, Dis3l, ENSMUSG00000095738, Rab8b, ENSMUSG00000096559, Rab27a, Myo5a, Lrrc1, Elovl5, C920006O11Rik, Myo6, Phip,
Bckdhb, Gm36278, Tent5a, Cep162, Plscr2, Dipk2a, Tfdp2, ENSMUSG00000056418, Slc25a36, Nmnat3, Mrps22, Cep70, Gm38327, Dbr1, Manf, ENSMUSG00000090207, Tmem115, Nprl2, Cyb561d2, ENSMUSG00000102300, Gm9917, Gmppb, Map4, Scap, Rp31-ps19,
Clasp2, Glb1, Tmppe, Cmtm7, Cmtm8, Stt3b, Ctnnb1, Sec22c, Zfp445, Tmem42, Gm9856, Gm49323, Plp2, Tfe3, Gripap1, Gm14493, Bcor, Ndufb11, Rbm10, Dock11, Rpl39, Rbmx2, Ids, Arhgap4, Flna,
Emd, Tafazzin, Dnase1l1, Mtcp1, Brcc3, Cmc4, Pola1, Amer1, Igbp1, Snx12, Med12, Ogt, Rps4x, 5530601H04Rik, 2810403D21Rik, Brwd3, Rpl36a, Gla, Hnrnph2, Sms, Pdha1, Phka2, Syap1, Siah1b, Tmsb4x,
Prps2, Arhgap6, Tram1, Eya1, Rpl7, Stau2, Paqr8, 6720483E21Rik, Tmem14a, Fam135a, Gm37580, Ptp4a1, Gm38049, ENSMUSG00000102231, Txndc9, Eif5b, Map4k4, Il18rap, Slc67a2, Poglut2, Gulp1, Slc40a1, Gm31812, Gm37242, Mfsd6,
Boll, Plcl1, Spats2l, Kctd18, Eef1b2, Ndufs1, ENSMUSG00000086836, Creb1, ENSMUSG00000102140, Zfand2b, Tuba4a, ENSMUSG00000104497, Fbxo36, Sp110, Gm16094, Mir8096, Nucleolin, ENSMUSG00000073627, Ugt1a7c, ENSMUSG00000088371, Mlph, Ramp1, Otos, Septin2, Sept2,
St8sia4, Tsn, Rnu4atac, ENSMUSG00000107722, Gm29454, Dbi, 3110009E18Rik, Pfkfb2, Dyrk3, Ikbke, Gm37954, Ctse, Slc41a1, Slc45a3, Gm29103, Cdk18, Gm29629, Lax1, Atp2b4, Btg2, Gm38140, Cyb5r1, Arl8a, Lad1, ENSMUSG00000104509,
Gm4258, Nek7, Ncf2, Mr1, Xpr1, Qsox1, Soat1, Gm5049, Kifap3, Atp1b1, Sh2d1b1, Fcer1g, Slamf1, Cd84, Slamf9, Drc8, Lin9, Tmem63a, Ephx1, Dusp10, 1700056E22Rik, Gm37800, Smyd2, Gm37432, Hsd11b1,
Plekhg1, Akap12, Fuca2, Aig1, Nhsl1, Gm48546, Gm48189, E030030I06Rik, H60b, ENSMUSG00000097352, ENSMUSG00000097012, L3mbtl3, ENSMUSG00000097742, Traf3ip2, Gm16364, Foxo3, Scml4, Hace1, Gopc, Gm47580, Mcm9, Unc5b, Gm48074, Aifm2, Kifbp,
ENSMUSG00000105203, Stox1, Jmjd1c, Arid5b, Gm47078, Ank3, Gm46234, Gstt3, Gm20441, Prmt2, Pcnt, Adarb1, Sumo3, Pfkl, ENSMUSG00000112641, Pdxk, ENSMUSG00000112623, ENSMUSG00000112021, Syde1, Med16, ENSMUSG00000095023, Tmem259, Abca7, Cbarp, Mex3d,
Zfr2, S1pr4, Gm47697, Tle6, Zfp873, BC024063, ENSMUSG00000112110, Zfp938, Uqcc6, Tdg, Hcfc2, Gm40723, 4930463O16Rik, Pwp1, Ikbip, Apaf1, Cdk17, Nr2c1, Tmcc3, Socs2, 5730420D15Rik, Mrpl42, Nudt4, Poc1b, Galnt4,
ENSMUSG00000055108, Gm34921, ENSMUSG00000112082, Gm34983, Kitl, Ppp1r12a, Gm36283, Tspan8, ENSMUSG00000112402, Gm48435, Tspan31, A730063M14Rik, Dctn2, Gm29585, Pa2g4, Erbb3, Rab5b, Dgka, Pik3ip1, Gm12592, Sec14l2, Ewsr1, Rhbdd3, Ccdc117, Zmiz2,
Upp1, Plek, Pno1, Dnaaf10, Peli1, ENSMUSG00000092626, Sanbr, Pnpt1, Rps27a, Clhc1, Rtn4, Gm12094, Bod1, Gm12107, Rhbdf1, Nprl3, Npm1, Spdl1, Slu7, Ifi47, Sqstm1, Gm26542, Ltc4s, Msantd5l, Clk4,
Ube2b, Gm12204, Kif3a, A430108G06Rik, Irf1, Gm2a, G3bp1, Cnot8, Zfp692, ENSMUSG00000087347, Trim17, H2ac25, ENSMUSG00000106175, 2310033P09Rik, ENSMUSG00000072898, Zfp867, Mprip, ENSMUSG00000098349, Llgl1, Mapk7, Trim16, ENSMUSG00000087058, Pik3r6, Mfsd6l, Tmem107,
Snord118, Wrap53, Pfn1, Xaf1, Mnt, Trp53i13, Phf12, Pigs, ENSMUSG00000070354, Evi2a, Suz12, C030013C21Rik, Lig3, Gm11423, Nle1, Slfn5, Gm48467, ENSMUSG00000083161, Slfnlnc, Heatr6, ENSMUSG00000085235, Bcas3os2, Cox11, Stxbp4, Abcc3,
Rsad1, Zfp652os, Atp5mc1, Gm11537, Osbpl7, Gm11574, Cisd3, Pcgf2, Psmb3, Lasp1, Med1, Krt23, Cnp, Dhx58, Hspb9, Retreg3, Tubg1, Tubg2, Plekhh3, Tmem106a, ENSMUSG00000065944, Etv4, Hrob, Ubtf, Slc25a39,
Cyb561, Ddx42, Smurf2, Gm11714, Prkca, Cd300lb, Fads6, Tsen54, Itgb4, Galk1, Lgals3bp, Ccdc40, Tbc1d16, Bahcc1, Slc25a10, Rdh14, Mir6387, Gm48607, Odc1, ENSMUSG00000113745, Rsad2, Fam110c, Bcap29, ENSMUSG00000112171, Gm16267,
Bzw2, Ankmy2, Crppa, ENSMUSG00000091007, Arl4a, Gm20403, Brms1l, Gm11042, ENSMUSG00000113031, Rab15, Map3k9, Pcnx1, Sipa1l1, Dcaf4, ENSMUSG00000113776, Fam161b, Coq6, Ylpm1, Fos, Jdp2, Gm47863, Ttll5, Erg28, Tgfb3, Gm48008,
Gm48873, Gpr65, Calm1, Trip11, ENSMUSG00000093579, Ifi27, Gm47650, Hhipl1, Cyp46a1, Hsp90aa1, Gm26912, Cep170b, Brf1, 9230104M06Rik, Tedc1, Ighv8-6, Ighv1-58, Zfp386, Esyt2, Asb13, Net1, Akr1c12, Actn2, H4c12, Prss16,
Gm11292, H4c3, Ripor2, ENSMUSG00000085603, Cdkal1, Eci2, ENSMUSG00000100022, ENSMUSG00000114491, Gcnt2, Tmem14c, Gm10790, Gmpr, Atxn1, Cap2, ENSMUSG00000114752, Fam120a, Wnk2, Nxnl2, Cltb, Hk3, Pdlim7, Macroh2a1, Ctla2a, Gm49391, Gm47603,
ENSMUSG00000102282, Zfp712, ENSMUSG00000114516, Gm28557, Zfp493, Ndufs6, Mrpl36, Slc12a7, Gm47467, Gm46430, Arsk, Skic3, Slf1, 2210408I21Rik, Mtx3, Cmya5, Tbca, F2rl1, ENSMUSG00000113631, Enc1, Gm37425, Naip2, Rgs7bp, Kif2a, Itga1,
Gm49395, Hmgcs1, Nim1k, Ptprg, Cep15, Gm49355, Atxn7, Gm48860, Gm47743, Gm48321, Gng2, Kat6b, Anxa11, Slmap, Hesx1, Gm49024, Fermt2, Cdkn3, Gm18811, Zfp219, Sall2, Haus4, Homez, Pabpn1, Cmtm5,
Carmil3, Il17d, Spata13, Kpna3, ENSMUSG00000098626, ENSMUSG00000097997, Neil2, Zfp395, Ptk2b, Dpysl2, Dock5, ENSMUSG00000114621, Pdlim2, Sorbs3, Gm49417, Slc39a14, Bmp1, Nudt18, Fndc3a, Rb1, Slc25a30, Serp2, 1700108F19Rik, Akap11, Diaph3,
Uchl3, Lmo7, ENSMUSG00000053821, ENSMUSG00000114980, Dnajc3, Mbnl2, Ipo5, Farp1, Tmtc4, Trio, Nipal2, Gm10384, Gm16137, Gm8705, Eif3e, Deptor, Gm9920, Mrpl13, Sntb1, Gm19510, Lratd2, ENSMUSG00000099295, Zfat, Dennd3, Ly6e,
Top1mt, Parp10, Ncf4, Csf2rb2, Card10, H1f0, Gm49544, Cby1, Fam227a, Dnal4, 4930483J18Rik, Slc25a17, L3mbtl2, Naga, Rrp7a, Samm50, Rtl6, Atxn10, Zbed4, ENSMUSG00000093394, Plxnb2, C230037L18Rik, 4833422M21Rik, Scaf11, Ddx23,
Gm49437, ENSMUSG00000116506, Rhebl1, ENSMUSG00000116223, Cers5, ENSMUSG00000090500, Lima1, Tamalin, Itgb7, Sp1, Pcbp2, ENSMUSG00000052414, Atf7, Cbx5, Copz1, Zfp385a, Gm37322, Gtsf1, Nudt16l1, Gm16861, Carhsp1, Usp7, Hapstr1, Snai2, Pkp2,
Spag6l, B3gnt5, Abcf3, Gm15760, Camk2n2, Gm15651, C730014E05Rik, Rtp4, Gm26569, Dlg1, Iqcg, Rpl35a, Heg1, Slc49a4, Parp14, Pla1a, Usf3, Sidt1, BC016579, Nectin3, Ift57, ENSMUSG00000022639, Cblb, St3gal6, Gm20942,
Gm25986, Stx19, Arl13b, Cxadr, Btg3, Bach1, ENSMUSG00000116582, C2cd2, Gm41517, Ezr, Afdn, BC002059, Lix1, Zfp995, Pkmyt1, Atp6v0c, Clcn7, Lmf1, Nme4, Uqcc2, Kctd20, ENSMUSG00000117080, Srsf3, Gm16196, ENSMUSG00000117007,
Pi16, Rnf8, ENSMUSG00000098374, ENSMUSG00000117376, Cmtr1, Gm50019, Akap8, Myo1f, Adgrf1, Runx2, ENSMUSG00000073394, Srf, Klc4, Mrpl2, Foxp4, Gm49887, Crb3, Vav1, Vapa, Gm49871, Mtcl1, Gm49937, Lpin2, Ypel5, Lbh,
Memo1, Dpy30, Rasgrp3, Fam98a, Eif2ak2, Cebpzos, Map4k3, ENSMUSG00000054957, Mta3, ENSMUSG00000117393, Epas1, Rhoq, Gm6225, Svil, Zeb1, ENSMUSG00000063087, ENSMUSG00000103138, Gm34804, Usp14, ENSMUSG00000097440, Mir1901, Taf4b, Mir6361, Stard4, Fam53c,
3222401L13Rik, Gm23205, Ndfip1, Fgf1, Slc12a2, Chsy3, Ppargc1b, Afap1l1, Sh3tc2, Adrb2, Gm9949, Gm50368, Impa2, Ldlrad4, 4930503L19Rik, Stard6, Cxxc1, Acaa2, Gm50211, Atp9b, Tshz1, Ppp6r3, Lrp5, Gm16312, Mir6985,
Rhod, A930001C03Rik, Efemp2, ENSMUSG00000117966, Gm31166, Rnaseh2c, ENSMUSG00000098462, Neat1, ENSMUSG00000098543, ENSMUSG00000098974, ENSMUSG00000098986, Capn1, Sac3d1, Snx15, Ccdc88b, Stip1, Spindoc, ENSMUSG00000099923, Rtn3, Atl3, Ms4a7, Stx3, Gm45116, Carnmt1, Ptar1,
Dock8, D930032P07Rik, Ak3, Rcl1, Plgrkt, Il33, Ankrd22, Exoc6, Gm27042, Tctn3, Entpd1, Blnk, Lcor, Frat2, Pyroxd2, Scd1, Lzts2, Kazald1, Gbf1, Gm24610, Gm19557, Gsto1, Dusp5, Smc3, Gm50402,
Tcf7l2, Dclre1a, Nhlrc2, Rab11fip2, ENSMUSG00000091378, ENSMUSG00000043623, Fam204a, Cacul1, ENSMUSG00000092655, Phyh, Optn, Upf2, ENSMUSG00000118578, Celf2, Gm13256, Rsu1, Gm13270, Mllt10, Bmi1, Etl4, Entpd2, Bmyc, Nacc2, Gpsm1, Inpp5e,
Brd3, Ralgds, Ak8, Zdhhc12, Gm13427, LOC139307843, Pomt1, ENSMUSG00000086216, Lcn2, Tor2a, ENSMUSG00000085397, Stxbp1, Psmd5, Gm24905, Gm35202, Morn5, Ndufa8, Zeb2os, ENSMUSG00000098566, Acvr1, Upp2, Tanc1, Gm13572, Spc25, Fastkd1,
Tlk1, Dlx1as, Pdk1, Atp5mc3, ENSMUSG00000052371, Agps, Ift70a2, Ctnnd1, Ptprj, Chrm4, Phf21a, 4631405J19Rik, Iftap, Prr5l, Commd9, Fbxo3, 4931422A03Rik, Cd59b, Mpped2, Mettl15, Fmn1, ENSMUSG00000085448, Meis2, D330050G23Rik, Thbs1,
Gm13986, Eif2ak4, Bub1b, Knstrn, Knl1, Dnajc17, Zfyve19, Spint1, Chp1, Exd1, Oip5os1, Stard9, Ctdspl2, Mageb3, Spata5l1, Bcl2l11, Atrn, ENSMUSG00000085566, Cenpb, Rassf2, Crls1, Gm14104, Tmx4, Plcb1, Jag1,
Kif16bos, Slc24a3, Zfp120, Zfp1001, 3300002I08Rik, Pygb, Trib3, Mcts2, Chmp4b, Eif2s2, Rbm39, Epb41l1, Sla2, Lbp, Actr5, Mafb, Pkig, Dbndd2, Ube2c, ENSMUSG00000086453, Ncoa3, Gm11464, ENSMUSG00000083436, Mims2, Aurka,
Cstf1, Cass4, Vapb, Gnasas1, ENSMUSG00000098342, ENSMUSG00000098535, ENSMUSG00000084033, Pcmtd2, Il7, Gm16685, Zbtb10, Chmp4c, Ca2, ENSMUSG00000082766, Pld1, Gpr160, Fxr1, Gm43077, Bbs12, Larp1b, Jade1, ENSMUSG00000103843, Gm37199, Setd7, ENSMUSG00000104166,
Gm37170, Nhlrc3, Proser1, Shox2, Rapgef2, Gask1b, ENSMUSG00000102191, Sh3d19, Dclk2, Prcc, Hdgf, Nes, Mef2d, Pmf1, Entrep3, ENSMUSG00000086718, Mtx1, ENSMUSG00000086389, Il6ra, Gm42809, Atp8b2, Ltap1, Ubap2l, Gm53012, S100a6,
S100a8, Pi4kb, Sema6c, Golph3l, Gm42671, Gm20632, H2ac18, Gm20634, ENSMUSG00000093507, ENSMUSG00000094812, Acp6, Phgdh, Vangl1, ENSMUSG00000089916, Dclre1b, Ap4b1, Gm43064, ENSMUSG00000088016, Lrig2, ENSMUSG00000105659, I830077J02Rik, Dram2, Cept1, Csf1, Gstm1,
Cdc14a, Gm43542, Ptbp2, Alg14, Cnn3, Pde5a, Arln, 4933405D12Rik, Sec24d, Alpk1, Mcub, Tet2, Gm30648, Ppp3ca, Gbp5, Pigk, Acadm, Wls, ENSMUSG00000085295, Rab2a, Gm11827, Rad54b, ENSMUSG00000085027, Rbm12b1, Cibar1,
Wwp1, Ufl1, Grhpr, ENSMUSG00000085876, Coro2a, Zfp462, Elp1, Abitram, Epb41l4b, Ptpn3, Ecpas, Gm12596, Susd1, Hdhd3, Rgs3, Megf9, Dmac1, Psip1, Acer2, ENSMUSG00000054351, Mtap, Nfia, Patj, Ndc1, Glis1,
Ttc39a, Atpaf1, Mknk1, Faah, ENSMUSG00000028700, Gm12951, Urod, Dynlt4, Plk3, St3gal3, Hyi, 2610528J11Rik, Frg2f1, Ndufs5, Akirin1, Cdca8, Airim, 5730409E04Rik, Zscan20, Bsdc1, Wasf2, Wdtc1, Kdf1, Aunip, Rap1gap,
Sh2d5, Camk2n1, Pla2g2c, Ubxn10, ENSMUSG00000086159, Gm13074, Zfp984, Gm20707, Fbxo6, Tmem201, Rere, Park7, Phf13, Arhgef16, Vwa1, AW011738, Cdk14, Sri, Pmpcb, Kmt2e, Asb10, Galnt11, ENSMUSG00000054116, Gm43386, Slc35f6
